# MP:0000066 osteoporosis

Organism: Mus musculus
Source: Enrichr library MGI Mammalian Phenotype 2017
Set type: genes associated with a phenotype

Genes (42):
Akr1a1, Arl6ip5, Atp6v1h, Bgn, Bmal1, Ciita, Cnot3, Crtap, Csf1, Cthrc1, Efemp1, Eif2ak3, Enpp1, Ercc2, Fhl2, Gnptab, Hells, Iapp, Id1, Il6st, Inpp4b, Itgb2, Lmna, Lrp5, Lrp6,
Ly6a, Mchr1, Atr, Mmp14, Ncoa1, Polg, Ppib, Pthlh, Rassf2, Slc26a2, Slc39a14, Terc, Thrb, Tnfrsf11b, Tob2, Zap70, Zdhhc13
